GO term: defense response to other organism
Species: Homo sapiens
Database: Gene Ontology annotations
Description: Reactions triggered in response to the presence of another organism that act to protect the cell or organism from damage caused by that organism.
Identifier: GO:0098542
Parent terms: is a defense response; is a response to other organism
Child terms with annotated genes: defense response to protozoan (18); xenophagy (3); defense response to symbiont (690)
Aspect: biological process
Further genes annotated only to more specific terms: 696
Evidence codes: IEA electronic annotation

Genes annotated directly (2):
- IRF8 (interferon regulatory factor 8): involved in, IEA
- LYST (lysosomal trafficking regulator): involved in, IEA
